tsc
Homo sapiens, Harmonizome dataset GeneRIF Biological Term Annotations

An autosomal dominant condition that often leads to seizure and other neurological symptoms and that may be linked to deregulations in the mTOR signaling pathway. (Pathway Ontology, PW_0000179)

Set type: biological term
Association: gene-biological term associations from literature-supported statements describing functions of genes
Measurement: association by literature curation

Genes (19):
- TSC1 (TSC complex subunit 1)
- TSC2 (TSC complex subunit 2)
- SLC7A5 (solute carrier family 7 member 5)
- PTEN (phosphatase and tensin homolog)
- CUL4A (cullin 4A)
- MTOR (mechanistic target of rapamycin kinase)
- DDB1 (damage specific DNA binding protein 1)
- PPP1R15A (protein phosphatase 1 regulatory subunit 15A)
- SLC12A3 (solute carrier family 12 member 3)
- RBX1 (ring-box 1)
- YWHAB (tyrosine 3-monooxygenase/tryptophan 5-monooxygenase activation protein beta)
- ADRB3 (adrenoceptor beta 3)
- EREG (epiregulin)
- FBXW5 (F-box and WD repeat domain containing 5)
- CLCNKB (chloride voltage-gated channel Kb)
- CRTC1 (CREB regulated transcription coactivator 1)
- AKT1 (AKT serine/threonine kinase 1)
- TBC1D7 (TBC1 domain family member 7)
- FKBP8 (FKBP prolyl isomerase 8)
